L-arginine transmembrane transporter activity
Rattus norvegicus, Gene Ontology annotations

Enables the transfer of L-arginine from one side of a membrane to the other.

Identifier: GO:0061459
Synonyms: arginine transmembrane transporter activity; L-arginine transporter activity
Parent terms: is a basic amino acid transmembrane transporter activity; is a L-amino acid transmembrane transporter activity
Child terms with annotated genes: high-affinity L-arginine transmembrane transporter activity (2); low-affinity L-arginine transmembrane transporter activity (1); L-lysine:L-arginine antiporter activity (3)
Aspect: molecular function
Evidence codes: IBA biological aspect of ancestor; IDA direct assay; IEA electronic annotation; IMP mutant phenotype; ISO sequence orthology; ISS sequence or structural similarity; TAS traceable author statement

Genes annotated directly (14):
- Slc38a4 (solute carrier family 38, member 4): enables, ISS; IEA; ISO
- Slc66a1 (solute carrier family 66 member 1): enables, IBA; ISO
- Slc25a15 (solute carrier family 25 member 15): enables, ISS; ISO
- Slc7a2 (solute carrier family 7 member 2): enables, IDA PMID:11329533; TAS PMID:12371970; IDA PMID:16998217; IDA PMID:8626679; 3 more
- Slc7a6 (solute carrier family 7 member 6): enables, IBA; ISO
- Slc7a3l1 (solute carrier family 7 member 3 like 1): enables, IEA
- Slc25a2 (solute carrier family 25 member 2): enables, IEA; ISO
- Tmem44 (transmembrane protein 44): enables, IBA
- Slc22a2 (solute carrier family 22 member 2): enables, ISO
- Slc7a7 (solute carrier family 7 member 7): enables, ISS
- Slc7a1 (solute carrier family 7 member 1): enables, IDA PMID:17234578; IMP (occurs in retinal blood vessel endothelial cell; has target start location external side of plasma membrane; has target end location cytoplasmic side of plasma membrane) PMID:19712052; IBA; IEA; 1 more
- Slc47a1 (solute carrier family 47 member 1): enables, ISO
- Slc7a3 (solute carrier family 7 member 3): enables, IDA PMID:17234578; IDA PMID:9079705; IEA; ISO
- Slc38a9 (solute carrier family 38, member 9): enables, ISS; ISO

Further genes annotated to more specific terms (2):
Slc25a29, Slc7a9
